increased cellular sensitivity to methylmethanesulfonate induced cell death
Mus musculus, Mouse Genome Informatics, Mammalian Phenotype annotations of single-gene genotypes

greater incidence of cell death following exposure to methylmethanesulfonate

Identifier: MP:0008404
Synonyms: decreased cellular resistance to methylmethanesulfonate; decreased cellular resistance to MMS; increased cellular sensitivity to MMS; increased cellular susceptibility to methylmethanesulfonate; increased cellular susceptibility to MMS
Parent terms: is a increased cellular sensitivity to alkylating agent induced cell death

Genes whose perturbation gives this phenotype (6):
- Atmin (ATM interactor): Atmin<tm1.1Jhh>/Atmin<tm1.1Jhh> PMID:20975950
- Atr (ataxia telangiectasia and Rad3 related): Atr<tm1Ofc>/Atr<tm1Ofc> PMID:19620979
- Chd2 (chromodomain helicase DNA binding protein 2): Chd2<Gt(RRBO46)Byg>/Chd2<Gt(RRBO46)Byg> PMID:19137022
- Fancc (Fanconi anemia, complementation group C): Fancc<tm1Mab>/Fancc<tm1Mab> PMID:9596654
- Fen1 (flap structure specific endonuclease 1): Fen1<tm3.1Bhsh>/Fen1<tm3.1Bhsh> PMID:17589521; Fen1<tm3.1Bhsh>/Fen1<+> PMID:17589521
- Smc1a (structural maintenance of chromosomes 1A): Smc1a<tm1Mbk>/Y PMID:15175241
